PMC6995234 F7
Homo sapiens, Enrichr library PFOCR Pathways 2023

Study: PMC6995234
Set type: genes read from a pathway figure of a published paper
Resource: https://pfocr.wikipathways.org/

Genes (14):
PDC, FLNB, FBP2, PPL, OGDH, RPE, G6PD, FBP1, GAPDH, PFKL, PGK2, GAPDH-PS15, FH, G6PDX
